Organism: Escherichia coli K-12
Source: Gene Ontology annotations
Aspect: molecular function
Evidence codes: IDA direct assay

Genes annotated directly (3):
- ygjK (glycoside hydrolase): enables, IDA PMID:18586271
- bglA (6-phospho-beta-glucosidase A): enables, IDA PMID:11420377; IDA PMID:4576407
- bglX (putative periplasmic glycoside hydrolase): enables, IDA PMID:8757730

Complexes and other annotated entities (1):
- YgjK glucosidase complex: enables, IDA PMID:18586271

Further genes annotated to more specific terms (6):
- malZ
- gmm (GDP-mannose mannosyl hydrolase)
- bglB (cryptic 6-phospho-beta-glucosidase B)
- glgX (limit dextrin alpha-1,6-glucohydrolase)
- chbF (monoacetylchitobiose-6-phosphate hydrolase)
- ascB (cryptic 6-phospho-beta-glucosidase AscB)

GO term: glucosidase activity
Catalysis of the hydrolysis of glucosyl compounds, substances containing a group derived from a cyclic form of glucose or a glucose derivative.
Identifier: GO:0015926
Parent terms: is a hydrolase activity, hydrolyzing O-glycosyl compounds
Child terms with annotated genes: beta-glucosidase activity (5); GDP-glucosidase activity (1); alpha-glucosidase activity (2)
